Organism: Homo sapiens
Source: Enrichr library Rare Diseases GeneRIF ARCHS4 Predictions
Set type: genes associated with a disease
Resource: https://www.ncbi.nlm.nih.gov/gene/about-generif

Genes (200):
HSPB1, NECTIN1, RIPK4, CDH1, AKT1, MYO1C, CAPNS1, EHF, ESRP2, S100A14, BICDL2, PHLDA3, TMEM132A, SERPINB13, IFFO2, PLEK2, LGALS7, EVPL, ADGRF4, CDC42BPB, LAMA3, ADAM15, ITGA3, PERP, CENPB,
NIBAN2, KLF5, PLXNA1, PLCH2, PKP3, TAX1BP3, SERINC2, ABCA12, ZNF750, MICALL1, LAD1, LAMC2, KRT5, SHC1, ERF, DSC2, CD151, PTGFRN, CNOT12, CAPN1, EPHB4, ITGA2, FAT2, KRT6B, CAPN2,
CLTB, CLCA2, CAPNS2, KRT7, KRT16, AGRN, NECTIN4, TP63, TMEM63B, TRIM29, S100A16, PTPRK, NHSL3, APH1A, GJB4, PRSS22, ACTN4, PPP1R13L, SACK1G, SDC1, HR, PKM, FGFBP1, FERMT1, TACSTD2,
SSH3, HAS3, AKT1S1, LMNA, KRT15, JAG2, JUP, MYOF, ARHGEF5, DSP, GIPC1, PKP1, CALML3, C1orf116, TNFRSF12A, PROM2, SACK1H, CSTA, LIMA1, C22orf23, TMEM54, RAB25, CEP170B, CTNND1, PLXNB2,
GJB3, HOXC13, CERS3, CALML5, TINAGL1, EPHA2, KLK5, FXYD3, CLDN7, IRS1, SLC9A1, EIF4G1, DSC3, KRT17, DSG3, ELMO3, PYGB, BCAR1, CBLC, FZD6, GPR87, ST14, SEMA3F, ANXA8L1, LAMA5,
PNLIPRP3, CDC42BPG, PLCB3, CTNNA1, KRT14, SCRIB, CD9, FLNB, SPINT1, RAB1B, CDC42EP1, FOXN1, ITGB4, LAMB3, ITPKC, LSR, PHLDA2, AHNAK2, CLDN1, PRSS8, SEMA4B, COL17A1, CELSR1, AP1S1, BCL9L,
SFN, NOTCH3, C19orf33, DUOXA1, TNS4, GRHL2, IL20RB, SLC27A4, PTHLH, EPS8L2, MYO1B, S100A11, EPS8L1, RHOC, SNX33, MST1R, TNFRSF21, KRT19, GJB2, SDC4, KCTD11, GPC1, PLP2, LGALS3BP, ANXA8,
IGSF3, SACK1B, ITGA6, PTPRF, DDR1, MAP3K6, PPL, IRF6, RARG, RHBDF1, ITPR3, GJB5, ALS2CL, LYPD3, KRT75, COL7A1, GRHL3, EPN3, CDH3, ZDHHC5, KRT6A, ITGB6, LY6D, SERPINB5, RHOD

Set: Microcystic adnexal carcinoma
